cholesterol transport involved in cholesterol storage
Rattus norvegicus, Gene Ontology annotations

The directed movement of cholesterol into cells that is part of their accumulation and maintenance.

Identifier: GO:0010879
Parent terms: is a lipid transport involved in lipid storage; is a cholesterol transport; part of cholesterol storage
Aspect: biological process
Evidence codes: IBA biological aspect of ancestor; IEA electronic annotation; ISO sequence orthology

Genes annotated directly (1):
- Stard4 (StAR-related lipid transfer domain containing 4): involved in, IBA; IEA; ISO
